# positive regulation of interleukin-1 beta production

Organism: Gallus gallus
Source: Gene Ontology annotations
Aspect: biological process
Evidence codes: IEA electronic annotation; ISS sequence or structural similarity

Any process that activates or increases the frequency, rate, or extent of interleukin-1 beta production.

Genes annotated directly (1):
- HSPB1 (heat shock protein family B (small) member 1): involved in, IEA; ISS PMID:15135047

Genes annotated directly: involved in, IEA (12):
PANX1, APP, ISL1, C1orf106, STAT3, P2RX7, JAK2, CD36, PCASP1, TLR4, MYD88, CASP8

Identifier: GO:0032731
Synonyms: positive regulation of IL-1 beta production; up regulation of interleukin-1 beta production; up-regulation of interleukin-1 beta production; upregulation of interleukin-1 beta production
Parent terms: is a regulation of interleukin-1 beta production; is a positive regulation of interleukin-1 production
Regulates: positively regulates interleukin-1 beta production
